STT3A (Homo sapiens): relations recorded in MSigDB transcription factor motif sets

STT3A has its expression controlled by E4F1; MYOD1; SREBF1; TCF3.